GOBP_POSITIVE_REGULATION_OF_CELLULAR_COMPONENT_BIOGENESIS
Mus musculus, MSigDB 2026.2.Mm, GO biological process

positive regulation of cellular component biogenesis

Exact source: GO:0044089

Members (568):
Abca1, Abca3, Abhd17a, Abi2, Abl1, Ace2, Actr2, Actr3, Acvrl1, Adcy7, Adgrl1, Adnp, Agrn, Agt, Ahr, Ajuba, Akap9, Akirin1, Akt1, Alox15, Ambra1, Ankrd28, Ankrd53, Anln, Apc,
Apoa1, Apoe, Aqp1, Arap1, Arf6, Arhgap35, Arhgef10, Arhgef10l, Arhgef15, Arhgef5, Arl2, Arpc2, Asap1, Asic2, Atat1, Atg2a, Atg5, Atg7, Atm, Atmin, Atp13a2, Atp7a, Atr, Auts2, Avil,
Bag4, Baiap2, Baiap2l1, Baiap2l2, Bak1, Bax, Bbc3, Bbs4, Bcl2l11, Bdnf, Becn1, Bhlhb9, Bid, Bik, Bin1, Bmf, Bmp7, Braf, Brcc3, Brcc3dc, Brk1, Btk, Caly, Cand1, Caprin1,
Carmil1, Carmil2, Casp1, Casp4, Casr, Cav1, Cav3, Cbln1, Cbln2, Ccdc15, Ccdc88a, Cck, Ccl11, Ccl19, Ccl21a, Ccl21b, Ccl24, Ccl26, Ccn2, Ccp110, Ccr7, Cd24a, Cd36, Cd47, Cdc34,
Cdc34b, Cdc42, Cdc42ep1, Cdc42ep2, Cdc42ep3, Cdc42ep4, Cdc42ep5, Cdh17, Cdh5, Cdk2, Cdk5rap2, Cdkl5, Cdkn1b, Cep120, Cep135, Cep295, Cfl1, Chek2, Chga, Chmp2a, Ckap5, Cldn1, Cldn5, Clec7a, Clip1,
Clrn1, Clstn1, Clstn2, Clstn3, Clu, Cnot1, Cnot2, Cnot6, Cnot6l, Cntnap2, Cobl, Col16a1, Cpap, Cracd, Crb3, Crbn, Creb1, Crocc, Csf2, Csf3, Csnk1a1, Cttn, Cul3, Cul5, Cux2,
Cx3cl1, Cxcl13, Cyfip1, Dab2ip, Dctn1, Ddx3x, Def8, Dhx33, Dlg1, Dlg4, Dlg5, Dnm2, Dnm3, Dock11, Dpysl3, Drg1, Dsg3, Dync1h1, Dynll1, Dzip1, Eef2k, Efna5, Eif4g1, Elapor1, Emilin1,
Enpp2, Entr1, Epb41l5, Epha1, Epha2, Ephb1, Ephb2, Ephb3, Epn1, Eps8, Eps8l1, Eps8l2, Eps8l3, Ercc1, Espn, Evl, F2rl1, Fam98a, Fas, Fchsd1, Fchsd2, Fer, Fermt1, Fermt2, Fes,
Fhod1, Fhod3, Flna, Fmn1, Fmr1, Fnbp1l, Fnip1, Fnip2, Foxc2, Frmd7, Fscn1, Fuz, Gbp2, Gbp5, Gda, Gdf2, Ghrl, Git1, Gm14137, Gnas, Gnl3l, Gpm6a, Gpr65, Gpsm2, Grb2,
Grid2, Gsk3b, Hap1, Has3, Hdac4, Hdac6, Hgs, Hif1a, Hip1r, Hopx, Hras, Hrg, Hrk, Hsf1, Hsp90aa1, Hspa1a, Hspa1b, Htt, Hyal1, Icam1, Ice1, Id1, Ifng, Ift20, Ift88,
Ikzf1, Il17a, Il1rap, Il1rapl1, Il5, Iqgap1, Iqsec1, Iqsec2, Irx3, Isg15, Itgb1bp1, Kcnk6, Kctd10, Kctd17, Kdr, Kirrel1, Kiss1r, Kit, Lats1, Lats2, Lcp1, Ldb2, Lgals3, Lima1, Limch1,
Limk1, Lims1, Lmod1, Lmod2, Lpar1, Lrrc4b, Lrrc4c, Lrrn1, Lrrn3, Lrsam1, Lrtm1, Lrtm2, Mad2l2, Map1b, Map3k1, Map4k4, Mapk15, Mapk8, Mapk9, Mapre1, Mapt, Marchf5, Mark4, Mavs, Mecp2,
Med25, Met, Mien1, Mlst8, Mmp1b, Mmp3, Mns1, Moap1, Mpp7, Mrtfa, Msn, Mstn, Mtor, Mtss1, Musk, Myd88, Myh9, Myo1c, Myo3a, Myo3b, Myo5b, Myoc, Nav3, Nck1, Nck2,
Nckap1, Nckap1l, Ndel1, Ndrg4, Nek7, Nek9, Neurl1a, Nf2, Nlgn1, Nlgn2, Nlgn3, Nlrp3, Nox1, Nox4, Nphp1, Nphp4, Nphs1, Nr1h2, Nrg1, Nrp1, Nrxn1, Nsf, Numa1, Nup62, Opcml,
Or6a2, Oxt, Oxtr, P2rx7, P2ry12, Pak1, Palld, Palm, Pan2, Pan3, Park7, Pcsk5, Pdcd6ip, Pde4dip, Pdlim4, Pfn1, Pfn2, Pfn3, Pfn5, Piezo1, Pik3r1, Pip4k2a, Pip4k2b, Pip4k2c, Plce1,
Plcg2, Plek, Plek2, Plekhm1, Plk4, Plppr5, Poc1b, Poldip2, Popdc1, Ppm1e, Ppm1f, Ppp1r35, Ppp2ca, Ppp2r5b, Pqbp1, Prkca, Prkce, Prkcq, Prkd1, Psmc5, Psmc6, Psrc1, Ptk2b, Ptpn11, Ptpn22,
Ptprd, Ptprj, Pxn, Pycard, Rab11a, Rab11fip3, Rab3gap1, Rab3gap2, Rab40c, Rab7, Rabl3, Rac1, Rac2, Rack1, Rala, Ralb, Rap1b, Rap2a, Rapgef2, Rapgef3, Rapgef6, Rasip1, Rbx1, Redic1, Rgcc,
Rhoa, Rhoc, Rhoq, Rictor, Rims1, Ripor2, Rnf7, Rock1, Rock2, Rp1, Rps3, S100a10, Sass6, Saxo1, Sdc1, Sdc4, Sdcbp, Sema4a, Sema4d, Septin9, Serpinf2, Sh3glb1, Sh3pxd2b, Ska1, Skap1,
Slain1, Slain2, Slf1, Slf2, Slit2, Slitrk1, Slitrk2, Slitrk3, Slitrk4, Slitrk5, Slitrk6, Slx1b, Slx4, Smad3, Smad4, Smpd3, Snap91, Snca, Snf8, Snx18, Snx30, Snx4, Snx7, Snx9, Sorbs3,
Sox9, Spag5, Spidr, Src, Srf, Srpx2, St8sia2, Stam, Stau2, Stil, Stk26, Stmp1, Stub1, Stx18, Stxbp1, Sub1, Sumo1, Swap70, Syk, Syndig1, Synpo, Synpo2, Synpo2l, Tac1, Tacr1,
Tal1, Tapt1, Tbx5, Tek, Tenm2, Terf1, Tesk1, Tfrc, Tgfb1, Tgfb3, Tgfbr1, Thbs2, Thy1, Tirap, Tlr4, Tlr6, Tlr9, Tmem216, Tmem67, Tnf, Tnik, Togaram1, Tpm1, Tppp, Tppp2,
Tppp3, Tpr, Trabd2b, Trhr, Trim32, Trim65, Trp53, Tsc1, Tsg101, Ttbk1, Ttbk2, Twf2, Ubap2l, Ube2v2, Ulk1, Unc13b, Usp16, Usp33, Usp50, Vasp, Vcp, Vegfa, Vil1, Vps4a, Vps4b,
Vstm5, Wars1, Wasf2, Wasl, Wdr44, Wdr45, Wipi1, Wnt1, Wnt10b, Wnt4, Wnt7a, Wrap73, Xlr3b, Xlr4b, Zdhhc1, Zdhhc5, Zmynd10, Zmynd8
